Cell type: Oligodendrocyte, Brain, Brain cancer
Species: Homo sapiens
Database: CellMarker 2.0
Cell Ontology: CL:0000128
Papers: Surveying brain tumor heterogeneity by single-cell RNA-sequencing of multi-sector biopsies. National science review 2020 (PMID 34692159)
Tissue: Brain
Condition: Brain cancer

Marker genes (2):
- OLIG2 (oligodendrocyte transcription factor 2): experiment (PMID 34692159)
- DLL3 (delta like canonical Notch ligand 3): experiment (PMID 34692159)
